Organism: Escherichia coli K-12
Source: Gene Ontology annotations
Aspect: molecular function
Evidence codes: IBA biological aspect of ancestor; IDA direct assay; IMP mutant phenotype

Genes annotated directly (5):
- brnQ (branched chain amino acid transporter BrnQ): enables, IMP PMID:4590465; IMP PMID:4945181; IBA
- livF (branched chain amino acid/phenylalanine ABC transporter ATP binding subunit LivF): enables, IDA PMID:14702302
- livG (branched chain amino acid/phenylalanine ABC transporter ATP binding subunit LivG): enables, IDA PMID:14702302; IBA
- livH (branched chain amino acid/phenylalanine ABC transporter membrane subunit LivH): enables, IMP PMID:323236; IBA
- livM (branched chain amino acid/phenylalanine ABC transporter membrane subunit LivM): enables, IDA PMID:14702302

GO term: L-isoleucine transmembrane transporter activity
Enables the transfer of L-isoleucine from one side of a membrane to the other. L-isoleucine is (2R*,3R*)-2-amino-3-methylpentanoic acid.
Identifier: GO:0015188
Parent terms: is a neutral L-amino acid transmembrane transporter activity; is a L-amino acid transmembrane transporter activity; is a branched-chain amino acid transmembrane transporter activity
